Transcription factor: ZNF90 (zinc finger protein 90)
Species: Homo sapiens
Database: ChEA3 tissue library, endocrine glands
Content: genes co-expressed with the factor in samples of this tissue

Co-expressed genes (300):
ZNF713 IGHVII-20-3 C1orf167 MTND4P35 SLC36A2 FAM161A SLC4A8 CRX RP11-804M7.1 GRK4 UQCRHL MARVELD3 ZNF829 DSG3 CTC-281F24.3 FAM221A PSMD10P2 PPP2R3B DOC2A IDO2 MTRNR2L13 AC073065.3 KCTD19 RP11-846F4.6 ZNF3
CMC2 MTCO2P12 PIPOX CEP76 PANO1 PPM1K ZNF665 MORN3 MIX23 RP11-624J6.2 IGHVII-30-43 FNBP1P1 NMNAT1 MITD1 GCM1 GEMIN6 IARS2P1 AL354828.2 CORO2A RP11-648O15.1 GSTO2 DHODH EIF5AL1 ATP5F1EP2 SMYD4
TMEM154 SCIN GDPGP1 IGSF6 TIAM2 CICP27 GPLD1 RBM22P2 RP5-928E24.4 GNG4 C2orf81 MED19 HMGB1P39 AC136289.1 DNAJC5B AC016712.1 MYO15A GSTT4 PRKN SULT1C4 CACNA1A C3orf70 FTH1P23 ZSCAN12 SCRG1
AP003068.18 SLC35E2A PRXL2C CCR4 MIXL1 ZNF26 RP11-288E14.2 C5orf63 HSH2D ZNF268 RP11-486A14.1 NOA1 LRRC69 KIR3DX1 MEFV SHOX CHST5 ZNF8 DCX F2RL3 FTH1P21 RNF125 CNOT9 BCAS4 GFOD2
DNMT3A MTCO3P12 ZBTB25 MMACHC METTL2A HMGN2P46 NUBPL DISP2 BUB3 LCMT2 RP11-349F21.1 KLLN XXBAC-BPGBPG34I8.2 CFAP74 ZSWIM7 AC137527.2 RP3-354N19.1 SNRPGP11 TRBJ2-1 RPSAP54 RP11-196G18.1 RP11-1081K18.1 BCDIN3D RP11-140K17.2 RP11-960H2.1
ANKS1B CTD-2542C24.9 FBXO43 AC063976.2 GPM6A MBD3L3 RP11-368E13.1 AL355480.4 RP11-496B10.1 RP11-719C20.1 NDUFB1P1 RP1-118J21.24 AC069157.1 AC018696.4 CH17-333M13.2 RP11-841C19.4 RP1-107N3.2 FABP5P13 RP11-632K21.6 RPS29P28 MTND6P11 RP11-449J3.3 DUXAP2 RP11-856M7.8 OR4A18P
RP11-627K11.5 RP11-23A22.1 MTND4LP3 BTG3P1 CH17-219N22.1 RP11-488I4.2 RP11-11L12.2 RP11-752P2.1 RPS29P26 OR51A2 RP11-393I23.3 C1DP3 DEFB107B RP11-32B5.4 RP11-340I6.4 GNG5P5 RP11-386B13.1 RP11-80F22.16 TSPY12P SMARCE1P4 PRR20A PRR20B PRR20D PRR20E CTC-550M4.1
MED13P1 GS1-541M1.2 AC005176.3 GPM6BP3 AC079987.2 IGLVI-42 RAET1M SALL4 RP11-118G23.4 RP11-24P24.1 SNRPGP13 VN1R25P RP11-154D9.1 OR9R1P USP9YP25 CH17-60O17.1 RP11-336A10.7 OR8U8 CTD-3073N11.5 RP11-359P18.2 TOMM22P3 MTCO2P6 RP11-17M15.4 AC007136.1 EIF4A1P12
AP000358.5 RP11-846F4.10 RP11-272M24.2 RP11-359P18.1 ELOCP11 ELOCP14 ELOCP16 ELOCP7 RPL37P4 UBE2Q2P8 AF003529.2 OR4A48P RP11-292K15.1 AC008173.1 RP11-74M13.6 CTD-2127O16.2 RP11-362M19.1 RP11-480G7.3 RP11-197O8.1 AARS1P1 RP11-715F10.6 IGLVVI-25-1 RP5-1046G13.2 CH17-232I21.1 RP11-622A1.1
RP5-1004I9.2 OR6K5P ARL2BPP1 AF238378.7 TRIM60P9Y CRIPTOP1 CYP46A4P PRSS58 GM2AP1 OR7L1P RP11-745A24.3 YRDCP3 SDHAF4 OR13Z3P RP11-267M23.5 OR2AS2P RP11-369J21.11 DEFB107A RP11-402D21.3 RP11-626K17.2 AC010153.3 RBMY3AP RP11-810P12.6 RP1-321E8.4 DUXAP6
KRTAP19-9P RP11-370P15.1 RP11-432M8.7 MTND4LP22 RP11-568A7.1 SRGNP1 DUSP28 OR52Z1 RP11-303G3.9 B4GALNT2P1 OR4A7P UBL5P3 USP9YP26 DRAXINP1 ELL2P4 RP11-738O11.9 CTC-788C1.2 RP11-140I16.2 ELK1P1 RP11-539E17.3 RP11-268P4.2 TRAV15 RP11-829H16.1 OR4X1 RBMY2KP
RPL31P9 WBP1LP3 RP11-812E19.13 RP11-56L13.4 AP1B1P2 COX6CP4 CU104787.1 RP11-508N22.11 RP11-805L22.1 RP11-280K24.6 ZACNP1 AC083939.1 IGKV3-31 MTND6P14 RP1-281E18.1 RP1-91N13.1 RP11-932O9.3 MBD3L4 RP11-1277H1.3 RP11-341A22.1 RP11-461O14.3 CTD-2319I12.9 RP11-178C3.7 RP11-196I18.2 SLITRK2
